OPCML
Homo sapiens, miEAA, NPInter mature

microRNAs (21):
hsa-miR-3154 hsa-miR-744-3p hsa-miR-2861 hsa-miR-329-3p hsa-miR-26a-2-3p hsa-miR-26b-3p hsa-miR-33b-3p hsa-miR-1297 hsa-miR-146a-3p hsa-miR-362-3p hsa-miR-371a-3p hsa-miR-19b-1-5p hsa-miR-450b-3p hsa-miR-151a-3p hsa-miR-4297 hsa-miR-514b-3p hsa-miR-455-3p hsa-miR-299-3p hsa-miR-124-3p hsa-miR-19a-3p hsa-miR-650
